Organism: Mus musculus
Source: Enrichr library MGI Mammalian Phenotype Level 4 2024
Set type: genes associated with a phenotype
Resource: http://www.informatics.jax.org/

Genes (23):
Ank, Arl6, Baiap2, Bmp7, Cdx1, Dlx5, Evc, Foxn3, Gli2, Hoxa1, Hoxa2, Hoxd4, Ltbp3, Nkx3-2, Psen1, Rarb, Rarg, Rpgrip1l, Sh3pxd2a, Tbx15, Tcf15, Tmem107, Wnt9a

Gene set: Abnormal Basioccipital Bone Morphology MP:0000079
